# HMO Astrovirus A non-structural protein

Organism: Homo sapiens
Source: Enrichr library Virus-Host PPI P-HIPSTer 2020
Set type: human proteins that interact, or are predicted to interact, with a virus or viral protein
Resource: http://phipster.org/

Genes (89):
UBC, HTRA4, TARS1, ITGA4, GSK3B, STAT3, EP300, ATM, RBL1, KLK4, YWHAQ, VARS1, SFN, FN1, STAT1, TERF2, HGF, EVL, FYN, YWHAB, GRB2, RB1, PRSS21, TP53, CDK2,
SIRT1, BAG3, AZU1, CD8A, PRSS8, SUMO1, TPSD1, GZMM, YWHAG, KLK7, PRSS46P, CMA1, SQSTM1, ELANE, BRCA1, VCAM1, ELAVL1, YWHAH, AMBP, F2, YWHAZ, NPM1, PAMR1, DIAPH1, FASLG,
CTRB1, TRIB3, PRSS3, CTNNB1, RAD23B, APP, RBL2, HTRA3, KLK9, KLK13, CSNK2A1, ESR1, PRTN3, SPINT3, VCP, KLK2, CUL3, B2M, CTSG, TMPRSS9, SOS2, WASF1, KLK8, SRC, SRPK2,
SUMO2, CTRL, KLK5, YWHAE, HSPA4, CELA1, CTRC, TRIM28, HTRA1, CTRB2, TERF1, NCK1, TRAF2, PRSS3P2
